Organism: Rattus norvegicus
Source: Gene Ontology annotations
Aspect: biological process
Evidence codes: IDA direct assay; IMP mutant phenotype

Genes annotated directly (2):
- Kcnn4 (potassium calcium-activated channel subfamily N member 4): involved in, IMP PMID:27354175
- Mir30a (microRNA 30a): involved in, IDA PMID:29587268

GO term: negative regulation of hepatic stellate cell proliferation
Any process that stops, prevents or reduces the frequency, rate or extent of hepatic stellate cell proliferation.
Identifier: GO:1904898
Synonyms: down regulation of hepatic perisinusoidal cell proliferation; down regulation of hepatic stellate cell proliferation; down regulation of Ito cell proliferation; down regulation of perisinusoidal cell proliferation; down-regulation of hepatic perisinusoidal cell proliferation; down-regulation of hepatic stellate cell proliferation
Parent terms: is a negative regulation of fibroblast proliferation; is a regulation of hepatic stellate cell proliferation
Regulates: negatively regulates hepatic stellate cell proliferation
